CD14+ macrophage, Anogenital tract
Homo sapiens, CellMarker 2.0

Papers: Human Dendritic Cell Subsets, Ontogeny, and Impact on HIV Infection. Frontiers in immunology 2019 (PMID 31156637)
Tissue: Anogenital tract
Condition: normal

Marker genes (5):
- CD14 (CD14 molecule): review (PMID 31156637)
- FXIIIA: review (PMID 31156637)
- CD209 (CD209 molecule): reported as DC-SIGN; review (PMID 31156637)
- FCGR1A (Fc gamma receptor Ia): reported as CD64; review (PMID 31156637)
- HLA-DR: review (PMID 31156637)
